Organism: Mus musculus
Source: Gene Ontology annotations
Aspect: molecular function
Evidence codes: IBA biological aspect of ancestor; IDA direct assay; IEA electronic annotation; IPI physical interaction; ISO sequence orthology; ISS sequence or structural similarity

Genes annotated directly (15):
- Fcnb (ficolin B): enables, IDA PMID:16328467; IEA; ISO
- Siglece: enables, IDA PMID:11171044; IDA PMID:24227736; IBA; IEA
- Selp (selectin, platelet): enables, IDA PMID:8562500; IBA; IEA; ISO
- Sell (selectin, lymphocyte): enables, IBA
- Cd33 (CD33 molecule): enables, IBA; IEA; ISO
- Cd22 (CD22 antigen): enables, IPI with N-glycoloyl-beta-neuraminic acid PMID:12115612; IBA
- Siglecg: enables, IBA; ISO
- Fcna (ficolin A): enables, ISS; ISO
- Adipoq (adiponectin, C1Q and collagen domain containing): enables, IEA; ISO
- Mag (myelin-associated glycoprotein): enables, IDA PMID:27922006; IBA; ISO; IEA
- Siglecf: enables, IDA PMID:17562860; IBA; IEA
- Sele (selectin, endothelial cell): enables, IBA; IEA; ISO
- Siglech: enables, ISO
- L1cam (L1 cell adhesion molecule): enables, IDA PMID:11283023; IDA PMID:19458237
- Agrn (agrin): enables, ISS

Shown not to apply (1):
- Siglech : enables, IDA PMID:16397130

GO term: sialic acid binding
Binding to a sialic acid, a N- or O- substituted derivative of neuraminic acid, a nine carbon monosaccharide. Sialic acids often occur in polysaccharides, glycoproteins, and glycolipids in animals and bacteria.
Identifier: GO:0033691
Parent terms: is a carboxylic acid binding; is a carbohydrate derivative binding
